# KM-12

Organism: Homo sapiens
Source: Harmonizome dataset Klijn et al., Nat. Biotechnol., 2015 Cell Line Gene Expression Profiles
Set type: cell line
Association: gene-cell line associations by differential expression of gene across cell lines
Measurement: gene expression by RNA-seq

Human colon carcinoma cell line. (BRENDA Tissue and Enzyme Source Ontology, BTO_0003172)

High expression (621):
MAPKAPK5, NUP37, GCOM1, PGAM5, PSMD9, EIF5AL1, RDH11, SIAE, VSIG10, POC1B, MUTYH, SLC25A3, GSTCD, POP5, BRI3BP, ZNF615, TTC38, GAK, SNRPD1, NT5DC1, FBXO21, SRSF9, CDC14A, PRELID2, CDCA7,
PKM, RCC1, SNRPF, HDAC1, RIDA, CTBP2, DNAH12, TOE1, SCLY, SLC18B1, CLCN3, S100A6, NPM3, GTF2H3, ATP1B1, PPP3CA-DT, FGFBP3, ZBED3, LOC100134368, ZNF57, PYGB, MUC3B, LRRC56, UQCC1, CCDC25,
SART3, ZNF440, REEP4, LIAS, COX15, PREP, HOMER1, ZNF585B, DCP1A, XPNPEP1, SLC25A11, ACBD5, DYNLT3, TMSB10, DEPDC5, ZCCHC8, SBNO1, MUC3A, KALRN, GSTO2, LOC401127, SLC25A5, HEATR3, RPP25L, FLJ21408,
LCOR, FLVCR1-DT, BAG1, MCCC2, RFC5, PLS1, TECR, DNAJA3, CCDC59, CYC1, ZNF888, ABHD17C, RNF34, CIAPIN1, FAM135A, POLR2G, CPT2, TST, THBS2, ETHE1, AURKB, ABCG2, LINC00673, CFAP43, PLPP2,
UNC13B, DDTL, FERMT1, DDT, IBTK, METAP2, ACTR3B, BPNT1, HSPD1, ZNF84, DOC2A, ASF1B, ZNF232, KLF5, ZNF813, RAN, CHCHD10, FAM86JP, ZNF19, OTUB2, HNF1A, TTC19, TRAPPC13, HMMR, MRPL49,
GP1BA, ASIP, SNRNP40, EEPD1, PPA2, UBE2N, ZWILCH, INPP1, MCRIP2, AK7, RLIG1, SNRPA, GCSHP3, EPB41L2, SGPP2, RSPH1, NHSL1, TRIM2, HDHD5, LAGE3P1, SNORD86, CHPT1, FAM86C2P, SLK, GSS,
TBC1D8B, PYCR3, PDE8B, ENOPH1, MLEC, DTYMK, HIRA, GRPEL2, EIF4E, AP1AR, NT5C, MIR639, HNRNPDL, SLC39A10, NDUFA12, STN1, SNORD98, MATR3, RPL13A, ANAPC7, DFFB, AGMAT, UBE2F-SCLY, TMPRSS5, SERPINB1,
BDH2, TUBE1, SMIM20, SLC16A1, VPS37B, GLOD4, ZNF578, EBP, LSM4, ETFB, COG4, PAPSS2, RHPN2, CDKN2AIP, TNFRSF11A, MCU, GLS2, NCAPD3, ODC1, TRIM7, PLBD1, SLC17A5, RASGRF2, SLC25A5-AS1, BRAP,
TCP11L2, LOC401010, C22orf15, SLC1A1, NEIL2, SNORD42A, AHCY, HMGCL, DANCR, INO80C, SPON1, AFG1L, MSH4, GPN3, SNORD74, NAB1, SLC25A41, SPNS2, NMNAT1, DECR2, SRBD1, EHF, MYL5, THAP9-AS1, AMDHD1,
STOML2, MIR1227, ALG1, RAD9B, CARMIL1, YWHAH-AS1, FAM86EP, TNIK, PI4K2B, MAPKAPK5-AS1, TRABD2A, ZNF286B, PPTC7, NDC1, ATP5ME, PUS1, YEATS4, CREB3L1, HMBS, GCN1, MTFR1, CLOCK, MUC12, STK39, PRMT5-AS1,
RETSAT, DLG3, ITGA6, DHX15, FOS, CCDC175, CYP2S1, PPP1CC, MANBAL, PCBD1, PRSS12, TMC7, LOC100507546, CHUK, EMC8, SORD, PLEKHG6, MIR3656, PKDREJ, PLAAT3, METAP1, CHMP2B, SF3B5, SNHG5, LDHC,
MCMBP, PROSER1, ZNF620, HSD17B10, ATP5F1B, DDIT4, SFR1, ZNG1F, ABCA11P, D2HGDH, EEF2KMT, MLXIP, VPS29, MPST, AKAP1, NSMCE4A, GATC, RNF126, MRPL16, DCTN1-AS1, KNTC1, ZNF808, STAMBP, KLF3, QRSL1,
NDUFB6, SH3BGRL2, ATP2B1, EIF4A2, LCK, MRPS10, PRMT5, SFSWAP, TUBGCP5, GDPGP1, NOP10, TIMM13, SPAG1, ZNF468, CATSPERD, ADAP1, ZNF511, TBC1D31, HSPA14, ALDH18A1, NFKBIB, LGR4, ZNF69, TACC2, MED30,
FRK, KIFAP3, ARFIP2, ENTR1, UBE2K, MORC4, TCF7L2, SLC68A1, PSAT1, DHX35, PNPO, FMC1, PALB2, SPRED1, ZNF837, APPL2, TRERF1, ZNF587B, TTLL13, MMACHC, FAM171A1, DSG2, SLC12A2, TAF1L, RPS5,
SLC7A11, GATM, GLTPD2, SYCP3, RPS2, NT5DC3, NEK3, SLCO4A1-AS1, MMAB, SRA1, LARS2, TMEM141, NDUFC1, TOMM40, DHRS1, LCTL, PEBP1, UQCRC2, SLC71A3P, POC1B-GALNT4, MTCH2, POP1, EBAG9, APEH, RPL7,
CILK1, KCNMB4, PHB2, RPL6, SUCLA2, CRY1, SLC7A11-AS1, ZNF561, ATE1, TAF7, MRPL23, ACY1, KITLG, GFM2, LRIG1, MORN1, VPS33A, CDC25C, DSCC1, ERP29, NSMCE1, PRKAR2A-AS1, CCT7, ZNF321P, GRSF1,
POLR3B, TMPO, ESCO1, KLHL12, WRAP73, ZNF613, LOC100505771, NABP2, PCOTH, MTBP, NUP188, GMDS, GALNT12, NDUFB10, ATPAF2, FUT2, TOB2, NOSTRIN, GLB1, TMED2, ORC1, FAM216A, MPL, LIPT2, GUCA1B,
SIGMAR1, PLEK2, ANAPC4, RAB35, COQ9, TUFM, ABHD14A-ACY1, MIR3605, SLC60A1, BEND3, UQCR11, ERN2, KRTCAP3, RNF41, FTO-IT1, LGALS4, DFFA, EIF5A, ADD3-AS1, PTDSS1, NUP54, GSKIP, ANP32AP1, HIPK1, EIF2S2,
FOXO3B, LARP4B, INTS14, RAET1K, CD55, ZDHHC3, SMU1, LSM7, GOT1, FA2H, MRPL11, TSGA10, CCNP, CFAP210, DBI, HOXA-AS3, TMEM128, RCHY1, GSTZ1, GALNT1, ATP5F1D, MYO5C, RTN4IP1, TRAP1, ARHGAP12,
PTDSS2, ACSS1, ATP5MC3, SIVA1, PEX7, ATF4, ALYREF, TRAPPC4, DPCD, ELP6, SNX31, PTPN11, NDUFS1, RAB25, ZNF816-ZNF321P, C17orf58, FAM76A, PDSS2, DUS2, GPS2, NDUFA6, DHRS7B, ACYP1, SULF2, TTC12,
CEMIP, KIF9, PLEKHG1, RPL22L1, UQCRC1, TXNDC12, MTO1, PPIA, SH3D19, POLR3A, GPX2, NDUFB1, SLC35G1, TMEM52, ACVR2A, GP6, MIF4GD, PRR13, POLR3K, SUPV3L1, FBXO9, SH3RF1, ZNF518A, LDLR, SNORD139,
AGL, RPLP0, SNORD96A, CRYL1, UQCRBP1, WDR31, KHSRP, LINC00324, ABCE1, PRDX2, STX10, HSCB, HYKK, SLC10A5, DDX55, ASAH2B, ADD3, PEX10, NEDD1, NLE1, CIMIP2A, C8orf33, ACD, POLR2K, GALNT4,
LOC100128979, CENPU, DLST, PIH1D1, LOC100506248, F12, COL17A1, COX7B, GPT2, TSLIG3C, CDC42EP1, UBE2T, LTA4H, LOC100288842, C10orf95-AS1, AP1M2, MTFMT, TXNRD3, FGFR4, UNC119B, ELP5, LRRC1, THEM6, NDUFA7, PHF5A,
EIF2B1, C12orf43, SNORD83B, KANK3, LOC730081, EEIG2, CIMIP7, MRPL13, TMED6, IQGAP2, MRPL45P2, RAD18, MIR4700, C1QTNF9B, PLCD3, ACHE, SLC30A9, LOC649330, LOC100287896, LARP1B, HOXA5, MDH2, POLE2, KCNQ1, TRIB3,
MIR621, NME7, DPYSL2, RPL8, RALGAPA2, KIAA1143, CRADD, LBR, BAZ2B, XYLB, INTS9, STK16, REPS2, ABRAXAS1, WASHC1, SDHAF4, CCDC51, PDSS1, CHDH, EPS8, ACP6

Low expression (761):
MTRNR2L8, TEX30, GRINA, LINC00471, SKIC2, CNIH2, SLC9A3, SLC5A3, CUL7, IGF2R, RDX, SLC9A3-OT1, SCAF1, MSANTD4, PRPF40B, GPR146, LOC100288152, HSPA1L, FSIP1, LOC100128416, ANKDD1A, LOC100506136, GAMT, SLC26A11, EXOC3,
COMMD1, IFNGR2, SLC13A4, OTULIN, FAM219A, ILRUN, HECTD2, SOS1-IT1, B3GAT2, SMAP1, VPS35L, ZNF185, MON2, ODAD4, SPIRE1, HLA-G, ATPSCKMT, ZNF358, EPM2AIP1, ABCD1, BRD9, INTS15, SNED1, FAM131A, ZNF274,
APLP1, GGN, ZDHHC1, INPP4A, CNPY4, RIT1, HSPH1, ATP2B4, ZSCAN26, ZNF529, PSMB4, TPST1, MORC3, VPS39, LEMD2, ADCY5, PKIG, DENND2C, OPRL1, SKIC3, MT1X, EPG5, CIBAR1, BMPR2, ZNF512,
MIR4461, HLTF, THADA, NPIPB5, ENO4, ZNF319, SHISA4, CDKAL1, KAT7, MTCL2, BRD2, CLPTM1L, RANBP9, CCDC30, MOB3A, MAPK11, GRK3, FOXO6, C19orf12, CHMP6, SYN1, SGSH, NUP153, SCUBE3, MPP2,
AP2A1, AKR1B1, CBLN3, GRAMD1A, MTRNR2L2, EXOC2, PDE4A, KATNAL2, SPACDR, RALBP1, LINC00926, FAM89B, ZNF480, PBX2, NELFE, GPSM1, ZBED8L, IQSEC1, LRRC41, STAT2, KCNH3, SETD4, FBXO2, ANKRD13D, PJA1,
HYCC1, CUL9, ADGRG4, SH2D5, PACS1, BBS5, MBIP, KDM2A, MARCHF6, ZNF830, TCF19, WIPI1, GPNMB, TEKT4P2, ARL8A, ZNF546, ST3GAL5, AARSD1, RAB5B, RNR2, CCDC127, CDK9, ORAI2, C4A, ZNF622,
TIGD7, C6orf47, TOGARAM2, CTPS2, ZCCHC24, SEPTIN3, TRIM39-RPP21, DNAAF9, HLA-J, MAPK3, CCDC136, ARHGEF40, CHST11, ARR3, TP53I13, E2F3, FMNL3, MTRR, LOC100506844, NR3C1, ARHGEF9, SANBR, FUZ, ARHGAP23, FBXW11,
VESTAR, UPRT, KDM8, DMC1, MIR4712, ZGPAT, TCEA2, IFNAR1, GSTM1, TMX3, TRIM26, BAG6, TEAD2, GGT7, ATF6B, DLL3, PPP1R11, PPP1R3F, TMEM225B, C10orf88, ZNF419, DNTTIP2, HLA-A, MT1F, PIP4K2B,
FHIP2A, PPP1R18, PTK7, ICE1, FAM161B, SIN3B, METRN, EIF5B, TTC14, TTC23L, ZNF512B, SAXO2, SLC35B3, LOC100505942, MIR7-1, LOC100128908, AGK, HEMK2, ADHFE1, ANKIB1, TECTA, RAB3GAP2, MLF1, CHKB-DT, DHX36,
HEXA-AS1, RAG2, ZSCAN9, CXCR5, LOC100506639, PTGR2, YPEL5, ANKRD26, NSUN2, EHMT2, RAB31, MT-TD, DOP1B, COL4A4, ZNF75A, TRPM7, CCDC50, KLHL42, DCST2, LPCAT2, IER5, AMZ1, EEF1E1-BLOC1S5, ARHGEF25, SNN,
RHOBTB2, KCNH4, VPS36, MSH6, LOC286367, TAF11, TMEM45A, ABHD16A, VWA7, BICDL3P, MRPS6, TUG1, CXXC5, HLA-C, MSN, MIR3153, FGD5, TRIM6, WDR46, SON, ANXA6, MARK4, MIR635, PLPPR3, LOC100507250,
KHDC1, TMEM266, LTK, LMOD1, KCTD7, RUNDC3A, FAM117A, PMM1, RASD1, MIR1291, PHF1, PDZD2, GGCX, LOC100132287, NSMCE3, PDGFC, TOGARAM1, HDHD2, MTRNR2L1, TMEM14B, SERPINE2, LOC100507487, GUSBP2, SNORD59B, LOC374443,
CERCAM, GNPTG, WFDC3, CSPG4, LOC100652897, RRAGD, CDAN1, JRK, NUP214, PPP1R10, SNORD18A, NFKBIL1, AXIN1, CAPN11, VLDLR, INPPL1, BOLA3-DT, IDS, MLLT11, PRRC2B, CFP, PURB, ANO10, CSNK2B, GPSM3,
PRRC2A, BSN, CLIC2, CHST14, POFUT2, NPTXR, C4B_2, SEMA7A, PRICKLE2, FMR1, ZBTB9, SMARCD3, ZBTB4, NDUFS4, EID3, DDX27, TXNDC9, PXDC1, ZBTB46, TDP2, MAP2, POLR1HASP, CSTPP1, TMEM14C, MYH10,
GOSR2, PRRC1, TWSG1, TFAP2E, UQCC2, FBXL17, ITGA2B, ST3GAL1, POLI, HLA-H, NAV1, LOC100093631, ZNF284, DENND6A, RPS6KC1, IPO7, MTREX, RASA4, SSPOP, RPP21, FBXO44, CDK13, SMAD7, LRRC74BNL, ATRX,
RORA, TRIM39, OSTM1, LYL1, UMAD1, LOC100133286, HDGFL3, TUBB4A, RHOQ, MED12, NUDCD3, PRKACB, LOC100653137, PHTF2, MAP7D1, FCHSD2, SMPD1, NDUFS6, SAP130, ZNF350, CHRM4, PLOD2, LOC145783, BNIP3, KDM5A,
TASOR, MIR877, MBD1, SPG21, ZBTB14, VAPA, CRYZL1, IPO13, PRPH, DNAJB13, CD37, MAP4K2, HCG18, FAM220A, CLDND1, CBY3, PTPN13, TMCO1, GUSBP1, LIG4, SHROOM2, SLC25A34, AQP6, ENTPD4, ZDHHC6,
ZKSCAN8, SNORA29, ABCF1, CBR1, MALSU1, CHST7, SNRNP27, EOLA1-DT, SEPTIN7, BBS10, KLF7, BAIAP2-DT, BRSK2, LOC100147773, EGF, CDYL, TENT4A, ANKRD12, PSTPIP2, NFYA, TCEAL9, MNS1, HDAC9, ZBED6, ABHD8,
SMIM13, DHX16, BACH1, RASSF5, BMF, DDX24, VN1R1, CDH23, B4GALNT1, NGFR, MAGI2, TIMP2, SCOC-AS1, MPP1, FARS2, GPX3, PDE2A, USP14, RAB38, HSPA1A, HHIPL2, SIPA1, ZNF519, MECP2, KIFC1,
BRSK1, DSTNP2, ZDHHC21, STX1B, SDHC, SENP5, NUDT3, HSPB1, DNAJC28, COMMD7, KLHL7, RAPGEF3, SH3TC1, DDX17, SUSD2, LACC1, RHBDL3, TMEFF1, ZNF275, KCNMB3, CBS, CCDC181, PHTF1, C1QL4, INKA1,
ARL2BP, PHF14, CD276, RING1, LTN1, NEURL1B, RAD50, DOCK3, VMA21, SARM1, RASSF2, TBC1D2B, MAP3K3, WASHC4, FBRS, TMEM88, EGFL8, DLG4, SSC5D, HHAT, SRPRA, CACNA1A, SLC46A1, SMIM29, C6orf62,
ADORA2A, CSF1, PIP5K1C, DNAH14, IFNAR2, GJA9, CCDC106, TGFBR3L, FERMT2, OPA3, ZDBF2, SLC2A6, LINC01176, TUBB, SNX18, MICB, GARRE1, RGS12, SAMTOR, NLK, TBCEL, MIS18A, IER3IP1, NUB1, LOC642852,
HSPA1B, VARS1, ZC3H18, PRP4K, CRNKL1, ACP4, MYO5A, ZBTB17, ERGIC2, GPR137, LOC100505620, MESP1, FGD1, FRMD4A, PEX12, TTN, PPT2-EGFL8, NDRG4, EOLA2-DT, CSRP1, PREX1, RGL2, STAT1, HCG11, SLC9A5,
NUAK2, RXRB, CYLD, RFX1, TRIM17, HYI, ZNF641, OLFML2A, SRRM3, CREBZF, LOC729603, ITPR2, LYPLAL1, GUSB, CDK14, SMIM5, GSTM3, VTI1B, CPLANE1, TNFSF12, FGFR1, TMEM8B, CUTA, ITGAX, KIF7,
MRC2, SLC24A5, KLHDC8B, LIMS2, CTSF, NOL7, SYNPO, OBSL1, DNM3, SLC25A53, PML, HOMER3, PPP4R1, C4B, TNFRSF19, MICA, MT2A, RBSN, KLHL20, CNBD2, LRRC8C, ARID3A, METTL9, KNOP1, TLCD5,
FAM228B, HERC5, JAG2, CMTM3, SMAD2, COG1, WDR7, GTF2H4, CPS1, RHOB, VCF1, ADORA2A-AS1, EFEMP2, SEC31A, TNFAIP2, SEC14L1P1, CEP63, TTC31, SOCS1, GJC1, TTC28, LYST, NHLRC4, BRWD1, VPS37D,
TMCC2, LOC153684, PSMC1, TFPT, RPP30, CREB1, TMEM50B, LOC100132356, MED10, PDCL, TOP1P1, TSC22D4, LOC100130950, GNRH1, MCUR1, DYNC1I2, WDR26, BCKDK, TTN-AS1, LCA5L, TNFRSF6B, SNORA56, ETNK2, GPRASP2, ZBTB12,
MYO1F, PPM1F, RPP40, LINC00174, GREB1, MAPK12, NPIPA1, NDUFC2-KCTD14, FBLN1, PHLDB1, DBN1, TRIM44, LOC441124, VPS41, AXDND1, ZNF281, GLIS2, PABPC4, SNX21, RRAGB, FAM8A1, LOC100129781, DLX4, GREB1L, GPR162,
STC2, RSF1, BSCL2, ZNF449, VARS2, STK17A, SEC14L1, MINDY1, RRN3P3, PEA15, LOC100630923, SLCO3A1, ZNF513, IKBKB, SKIL, HEATR6, MALT1, SLC61A1, SLC2A4RG, GPANK1, PRKRIP1, ARRDC1-AS1, C11orf16, UNKL, TSC1,
TCF4, COPZ2, LINC00310, CFAP184, PLEKHA4, BACH2, NODAL, MT-TL1, BLOC1S5, PALS2, MEIS3, SIDT2, RASA4B, LUC7L3, SELENON, TRAF6, NDUFB2-AS1, ATP8B2, MRPL36, GNL1, BICD2, BTN2A1, RHBDD1, UGP2, FOXD2,
NEAT1, ZNF853, MRS2, CD82, F8, USP30-AS1, ZNF362, TMEM40, SYNGAP1, NDUFV2, SERPINE3
